Structure: SIADR
Species: Caenorhabditis elegans
Database: WormBase anatomy annotations
Description: Receives a few synapses in the ring, has a posteriorly directed process that runs sublaterally
Identifier: WBbt:0004987
Parent terms: is a SIA; is a head neuron; is a embryonic cell; part of ventral ganglion (ant)

Genes expressed here (43):
- ceh-17 (Homeobox protein ceh-17): WBPaper00004283; WBPaper00060123 | enriched, WBPaper00061340; WBPaper00065841
- glr-4 (GLutamate Receptor family (AMPA)): WBPaper00060815 | enriched, WBPaper00065841
- goa-1 (Guanine nucleotide-binding protein G(o) subunit alpha): WBPaper00002141
- unc-7 (Innexin;Innexin unc-7): WBPaper00034741
- acr-15 (Acetylcholine receptor subunit alpha-type acr-15): WBPaper00028761 | enriched, WBPaper00065841
- ser-6 (G-protein coupled receptors family 1 profile domain-containing protein): WBPaper00044729; WBPaper00056593 | enriched, WBPaper00061340
- sax-3 (Protein sax-3): WBPaper00002997; WBPaper00060815 | enriched, WBPaper00061340
- cog-1 (Homeobox domain-containing protein): WBPaper00005610
- ser-3 (G-protein coupled receptors family 1 profile domain-containing protein): WBPaper00028562; WBPaper00056593 | enriched, WBPaper00065841
- cho-1 (High-affinity choline transporter 1): WBPaper00049020; WBPaper00060815 | enriched, WBPaper00065841
- lgc-58 (Ligand-Gated ion Channel): WBPaper00015370
- ocr-2 (Ion transport domain-containing protein): WBPaper00060815
- knl-1 (Outer kinetochore KNL1 complex subunit knl-1): WBPaper00066835
- unc-47 (Vesicular GABA transporter): WBPaper00050266 | enriched, WBPaper00065841
- ace-4 (Carboxylic ester hydrolase): WBPaper00049020
- lgc-37 (Ligand-Gated ion Channel): WBPaper00050266 | enriched, WBPaper00065841
- gnrr-6 (G-protein coupled receptors family 1 profile domain-containing protein): WBPaper00059841
- rig-6 (Contactin rig-6): WBPaper00033047
- vab-8 (Kinesin-like protein vab-8): WBPaper00003058
- octr-1 (G-protein coupled receptors family 1 profile domain-containing protein): WBPaper00056593
- lin-41 (Protein lin-41): WBPaper00061922
- gab-1 (Gamma-aminobutyric acid receptor subunit beta): WBPaper00050266
- dma-1 (LRRCT domain-containing protein): enriched, WBPaper00061340; WBPaper00065841 | uncertain, WBPaper00040470
- unc-93 (Putative potassium channel regulatory protein unc-93): WBPaper00006135
- sup-9 (Two pore potassium channel protein sup-9): WBPaper00006135 | enriched, WBPaper00065841
- ace-3 (Carboxylic ester hydrolase): WBPaper00049020
- unc-17 (Vesicular acetylcholine transporter unc-17): WBPaper00049020 | enriched, WBPaper00061340; WBPaper00065841
- sro-1 (G-protein coupled receptors family 1 profile domain-containing protein): WBPaper00002314; WBPaper00060815
- dop-3 (Dopamine receptor 3): WBPaper00034731 | enriched, WBPaper00061340; WBPaper00065841
- ndc-80 (Kinetochore protein ndc-80): WBPaper00066835
- grk-2 (G protein-coupled receptor kinase 2): WBPaper00053144
- pdf-1 (Pigment dispersing factor homolog pdf-1): WBPaper00060815 | enriched, WBPaper00065841
- unc-29 (Acetylcholine receptor subunit beta-type unc-29): enriched, WBPaper00065841 | uncertain, WBPaper00042229
- dop-2 (Dopamine receptor 2): WBPaper00006180; WBPaper00034731; WBPaper00060815
- unc-42 (Homeobox protein unc-42): WBPaper00061549 | enriched, WBPaper00061340
- hlh-16 (BHLH domain-containing protein): WBPaper00039859
- syg-1 (Ig-like domain-containing protein;Synaptogenesis protein syg-1): WBPaper00033047
- ceh-24 (Homeobox protein ceh-24): WBPaper00003015; WBPaper00050847; WBPaper00052967; 2 more | enriched, WBPaper00061340; WBPaper00065841
- unc-9 (Innexin;Innexin unc-9): WBPaper00034741 | enriched, WBPaper00061340
- ser-2 (G-protein coupled receptors family 1 profile domain-containing protein;Tyramine receptor Ser-2): WBPaper00006180; WBPaper00060815
- lim-4 (LIM/homeobox protein lim-4): WBPaper00003593; WBPaper00060123 | enriched, WBPaper00061340; WBPaper00065841
- lgc-56 (Ligand-Gated ion Channel;Ligand-gated ion channel 50): WBPaper00060815 | enriched, WBPaper00061340; WBPaper00065841
- zag-1 (Zinc finger E-box-binding homeobox protein zag-1): WBPaper00055360; WBPaper00060123 | enriched, WBPaper00061340

Genes expressed here: WBPaper00060123 (11):
ceh-74 ceh-89 ceh-100 ceh-39 ceh-41 ceh-30 ceh-21 ceh-38 ceh-88 ceh-18 ceh-82

Genes expressed here: WBPaper00060123 | enriched, WBPaper00061340 (4):
- ceh-44 (Homeobox protein cut-like ceh-44)
- ceh-48 (One cut domain family member)
- ceh-58 (Homeobox domain-containing protein)
- zfh-2 (Zinc Finger and Homeobox;Zinc finger homeobox protein 4;Zinc finger protein)

Genes expressed here: enriched, WBPaper00061340 (246):
abts-1 acs-20 acy-1 apl-1 arrd-17 atf-2 B0034.7 B0041.11 B0228.1 B0491.6 ben-1 bkip-1 C02F5.10 C02F5.12 C05C12.1 C05D10.4 C13F10.1 C13F10.5 C14C10.1 C15C8.5 C16D9.6 C17H12.3 C25A8.5 C25F6.1 C26D10.6
C27B7.9 C29H12.6 C31H5.5 C35C5.10 C42D4.18 C46F11.6 C54E10.6 C55C3.8 cal-2 calf-1 cank-26 casy-1 ccdc-149 cdr-4 cest-19 cfim-2 cfz-2 clec-67 clec-80 clr-1 cmd-1 crim-1 ctbp-1 D2007.2 dhs-19
dip-2 dpsm-1 E02A10.3 eat-16 efn-2 egl-3 end-3 eva-1 F07A5.4 F07C4.10 F08F3.4 F09B9.5 F10E7.9 F13E9.11 F14B6.2 F15G9.1 F16F9.1 F20D6.8 F28E10.1 F28F9.2 F29A7.4 F32D1.3 F35H12.6 F36H1.11 F38B2.4
F39B2.3 F45E1.1 F46H5.2 F52B10.3 F53H4.4 F54B3.4 F54E4.3 F56F10.2 F58H1.5 fbxa-167 fbxb-117 fbxb-95 fkb-8 flp-27 fmi-1 fox-1 ftt-2 glb-18 glb-33 gpa-8 gpa-9 gpc-2 gpr-158 gsa-1 hil-7
hinf-1 his-37 his-41 hmg-11 hot-1 hot-9 idpp-10 igcm-4 ilys-4 istr-1 jkk-1 jnk-1 K01F9.2 K08C9.5 K08E7.6 kpc-1 ldb-1 lec-3 lfi-1 lin-10 lron-13 lron-9 M163.11 M163.8 mab-20
mans-2 max-1 max-2 mbl-1 mdl-1 mei-1 mig-10 mkk-4 mps-2 ncs-2 ngn-1 nhj-1 nlf-1 nmtn-1 npr-9 nrx-1 nsf-1 nssp-1 nssp-60 nssp-84 oig-5 parg-2 pcdr-1 pes-23 pfn-1
pigx-1 plst-1 plx-2 pod-1 R02D5.1 R02F2.1 R07B1.11 R07E3.7 rabi-1 rga-9 rhgf-1 ric-19 ric-4 saeg-1 sbt-1 sdn-1 ser-4 shc-2 slo-2 soc-1 sol-2 srg-48 srsx-27 srw-43 sto-4
syd-1 T01B4.3 T02E9.5 T06F4.1 T07F8.1 T08G11.3 T10B5.4 T11F9.1 T19C3.3 T19D12.6 T19D12.9 T25B9.3 T26E3.10 T28D6.4 tag-180 tag-68 tba-1 tbc-7 tmed-13 tppp-1 trak-1 trpa-2 tsp-20 twk-13 twk-46
ubh-1 ubh-2 ubql-1 uev-1 ugt-2 ugt-50 uig-1 ule-2 unc-10 unc-115 unc-14 unc-24 unc-40 unc-41 unc-5 unc-57 unc-69 unc-76 unc-79 vhp-1 W03G9.9 W04G5.8 W05E10.2 Y17D7C.6 Y32H12A.6
Y34D9A.8 Y44E3A.1 Y47D3A.20 Y47H10A.4 Y51F10.4 Y54E10BL.3 Y54G2A.26 Y57G11C.22 Y58A7A.1 Y59C2A.1 Y64G10A.7 Y67A10A.7 Y73F8A.5 ZC449.4 ZC449.5 ZC487.1 ZK287.1 ZK353.10 ZK673.11 ZK673.5 ZK813.4

Genes expressed here: enriched, WBPaper00061340; WBPaper00065841 (38):
C45G9.8, Y73B6BL.270, cdka-1, F46B6.2, twk-43, nlp-53, marc-4, F32B5.2, sem-4, W05H12.1, K09F6.13, acc-4, F26E4.3, twk-29, nlp-59, nssp-40, del-1, lron-5, F59F5.5, nssp-23, ZK265.7, T10D4.15, Y41D4B.24, K10C9.1, lgc-47,
gplb-1, trp-1, jip-1, twk-49, magu-3, glb-32, F29B9.12, iglr-1, hum-5, msa-1, unc-104, sng-1, C39F7.1

Genes expressed here: enriched, WBPaper00065841 (146):
acr-16, F55C12.4, syx-3, ttr-30, F15B9.8, sphr-1, srab-4, srg-51, ksr-2, F40A3.4, T03G11.10, F22B7.1, nssp-30, cpx-1, Y43D4A.5, lge-1, mnr-1, nhr-112, npr-13, lido-11, lgc-46, prk-1, npr-12, zig-2, glna-2,
dmsr-4, Y73B6BL.14, C44H4.6, lev-8, nlp-18, mfsd-6, nssp-15, clp-4, slo-1, spe-9, R02E12.4, C03H5.4, cah-6, C01G5.25, nssp-33, unc-77, K09F6.9, spe-47, frpr-17, npr-21, K01A11.1, F55D12.5, C05D9.7, T19C4.5, W01B11.1,
slc-17.5, M02F4.9, C50C3.12, F38G1.3, ltah-1.2, nep-2, Y46H3C.6, K02E10.5, twk-2, nssp-35, mig-39, enu-3.1, zyx-1, K01A6.6, nlp-9, ctn-1, nra-1, trp-2, gopc-1, H43I07.4, R12G8.1, unc-31, rol-8, Y48C3A.5, F13C5.5,
sue-1, F11C1.4, dyrb-1, snn-1, ZK1073.2, C18E3.3, W04C9.8, R04B3.3, F17E9.19, F32B4.5, pgp-2, K09H11.6, K09F6.10, acs-1, H03E18.2, gei-18, K07D4.5, lgc-38, fbxa-93, R02E12.12, Y53F4B.12, aqp-7, seb-3, nhr-275, Y54G2A.21,
Y76B12C.9, flp-14, flp-9, mks-1, W05E10.5, nanp-1, mrck-1, W05G11.8, rskd-1, F20A1.2, arrd-26, twk-12, frpr-8, Y73B6BL.288, best-26, C50C3.5, C04E6.12, ddo-3, dlc-2, D1081.4, clh-2, cle-1, mig-1, frm-5.1, lido-8,
tkr-3, twk-26, hpo-38, gmeb-2, col-163, svop-1, F54B3.2, Y52B11A.4, rrc-1, his-70, chaf-1, F36G3.3, nlp-15, ZK849.1, T01C1.4, cha-1, lgc-53, pxn-1, lido-9, ugt-65, lido-12
